CLAPO Syndrome
Homo sapiens, Rat Genome Database disease ontology annotations

Identifier: DOID:9006394
Synonyms: capillary malformation of the lower lip, lymphatic malformation of face and neck, asymmetry of face and limbs, and partial/generalized overgrowth; Clapo; Lopez-Gutierrez syndrome
Parent terms: is a arteriovenous malformation; is a syndrome; is a lymphatic system disease
Evidence codes: IAGP association of genotype and phenotype

Genes annotated directly (1):
- PIK3CA (phosphatidylinositol-4,5-bisphosphate 3-kinase catalytic subunit alpha): IAGP from ClinVar; IAGP from OMIM; IAGP from ClinVar PMID:15016963; 4 more
